Egr2
Mus musculus, miEAA, TransmiR Transcription factors precursor

microRNAs (365):
mmu-let-7f-2, mmu-let-7g, mmu-let-7i, mmu-mir-101a, mmu-mir-101b, mmu-mir-101c, mmu-mir-103-1, mmu-mir-103-2, mmu-mir-106a, mmu-mir-106b, mmu-mir-1190, mmu-mir-1191b, mmu-mir-1192, mmu-mir-12180, mmu-mir-12185, mmu-mir-12186, mmu-mir-12187, mmu-mir-12191, mmu-mir-12192, mmu-mir-12193, mmu-mir-12197, mmu-mir-12201, mmu-mir-12202, mmu-mir-12205, mmu-mir-1271,
mmu-mir-128-1, mmu-mir-1291, mmu-mir-132, mmu-mir-140, mmu-mir-142a, mmu-mir-146b, mmu-mir-15a, mmu-mir-15b, mmu-mir-16-1, mmu-mir-16-2, mmu-mir-17, mmu-mir-1839, mmu-mir-1843b, mmu-mir-185, mmu-mir-186, mmu-mir-1893, mmu-mir-1894, mmu-mir-1898, mmu-mir-18a, mmu-mir-18b, mmu-mir-1900, mmu-mir-1904, mmu-mir-1927, mmu-mir-1929, mmu-mir-1930,
mmu-mir-1931, mmu-mir-1933, mmu-mir-1934, mmu-mir-1936, mmu-mir-1938, mmu-mir-193a, mmu-mir-1942, mmu-mir-1943, mmu-mir-1945, mmu-mir-1946b, mmu-mir-1947, mmu-mir-1948, mmu-mir-1950, mmu-mir-1956, mmu-mir-1958, mmu-mir-1960, mmu-mir-1962, mmu-mir-1967, mmu-mir-1970b, mmu-mir-1970c, mmu-mir-1981, mmu-mir-1982, mmu-mir-19a, mmu-mir-19b-1, mmu-mir-19b-2,
mmu-mir-207, mmu-mir-20a, mmu-mir-20b, mmu-mir-210, mmu-mir-212, mmu-mir-219a-1, mmu-mir-22, mmu-mir-23b, mmu-mir-24-1, mmu-mir-25, mmu-mir-26a-1, mmu-mir-26a-2, mmu-mir-27b, mmu-mir-2861, mmu-mir-28a, mmu-mir-3062, mmu-mir-3064, mmu-mir-3068, mmu-mir-3069, mmu-mir-3075, mmu-mir-3077, mmu-mir-3082, mmu-mir-3083b, mmu-mir-3084-1, mmu-mir-3086,
mmu-mir-3087, mmu-mir-3088, mmu-mir-3089, mmu-mir-3094, mmu-mir-3098, mmu-mir-30c-1, mmu-mir-30e, mmu-mir-3100, mmu-mir-3101, mmu-mir-3102, mmu-mir-3112, mmu-mir-3113, mmu-mir-32, mmu-mir-320, mmu-mir-326, mmu-mir-33, mmu-mir-330, mmu-mir-331, mmu-mir-339, mmu-mir-343, mmu-mir-345, mmu-mir-3473c, mmu-mir-3473d, mmu-mir-3473e, mmu-mir-3473f,
mmu-mir-3473g, mmu-mir-3474, mmu-mir-3535, mmu-mir-3572, mmu-mir-363, mmu-mir-3960, mmu-mir-3967, mmu-mir-3971, mmu-mir-449a, mmu-mir-449b, mmu-mir-449c, mmu-mir-466q, mmu-mir-491, mmu-mir-497b, mmu-mir-5046, mmu-mir-5098, mmu-mir-5100, mmu-mir-5101, mmu-mir-5103, mmu-mir-5104b, mmu-mir-5113, mmu-mir-5116, mmu-mir-5121, mmu-mir-5122, mmu-mir-5123,
mmu-mir-5125, mmu-mir-5130, mmu-mir-5131, mmu-mir-5132, mmu-mir-5133, mmu-mir-5134, mmu-mir-5135, mmu-mir-546, mmu-mir-5615-1, mmu-mir-5616, mmu-mir-5617, mmu-mir-5618, mmu-mir-5619, mmu-mir-5620, mmu-mir-5621, mmu-mir-5623, mmu-mir-5624, mmu-mir-5625, mmu-mir-574, mmu-mir-6236, mmu-mir-6371, mmu-mir-6374, mmu-mir-6387, mmu-mir-6391, mmu-mir-6392,
mmu-mir-6400, mmu-mir-6403, mmu-mir-6407, mmu-mir-6418, mmu-mir-652, mmu-mir-6537, mmu-mir-6541, mmu-mir-664, mmu-mir-6769b, mmu-mir-678, mmu-mir-687, mmu-mir-6896, mmu-mir-6899, mmu-mir-6903, mmu-mir-6904, mmu-mir-6905, mmu-mir-6907, mmu-mir-6908, mmu-mir-6909, mmu-mir-6910, mmu-mir-6911, mmu-mir-6912, mmu-mir-6916, mmu-mir-6919, mmu-mir-6920,
mmu-mir-6921, mmu-mir-6922, mmu-mir-6924, mmu-mir-6925, mmu-mir-6926, mmu-mir-6927, mmu-mir-6928, mmu-mir-6929, mmu-mir-693, mmu-mir-6930, mmu-mir-6931, mmu-mir-6933, mmu-mir-6934, mmu-mir-6935, mmu-mir-6937, mmu-mir-6938, mmu-mir-6943, mmu-mir-6945, mmu-mir-6948, mmu-mir-6951, mmu-mir-6953, mmu-mir-6954, mmu-mir-6955, mmu-mir-6959, mmu-mir-6961,
mmu-mir-6964, mmu-mir-6965, mmu-mir-6967-1, mmu-mir-6967-2, mmu-mir-6968, mmu-mir-697, mmu-mir-6970, mmu-mir-6971, mmu-mir-6975, mmu-mir-6976, mmu-mir-6977, mmu-mir-6979, mmu-mir-6986, mmu-mir-6987, mmu-mir-6990, mmu-mir-6992, mmu-mir-6993, mmu-mir-6996, mmu-mir-6997, mmu-mir-6998, mmu-mir-6999, mmu-mir-700, mmu-mir-7000, mmu-mir-7001, mmu-mir-7003,
mmu-mir-7005, mmu-mir-7008, mmu-mir-7009, mmu-mir-7011, mmu-mir-7012, mmu-mir-7015, mmu-mir-7016, mmu-mir-7017, mmu-mir-7019, mmu-mir-702, mmu-mir-7023, mmu-mir-7024, mmu-mir-7026, mmu-mir-7027, mmu-mir-7028, mmu-mir-7029, mmu-mir-7030, mmu-mir-7031, mmu-mir-7033, mmu-mir-7034, mmu-mir-7035, mmu-mir-7036b, mmu-mir-7038, mmu-mir-704, mmu-mir-7044,
mmu-mir-7045, mmu-mir-7049, mmu-mir-7050, mmu-mir-7051, mmu-mir-7053, mmu-mir-7054, mmu-mir-7055, mmu-mir-7056, mmu-mir-7057, mmu-mir-7058, mmu-mir-706, mmu-mir-7061, mmu-mir-7064, mmu-mir-7065, mmu-mir-7067, mmu-mir-707, mmu-mir-7071, mmu-mir-7074, mmu-mir-7075, mmu-mir-7079, mmu-mir-7081, mmu-mir-7084, mmu-mir-7085, mmu-mir-7087, mmu-mir-7088,
mmu-mir-7089, mmu-mir-709, mmu-mir-7090, mmu-mir-7115, mmu-mir-7116, mmu-mir-718, mmu-mir-719, mmu-mir-721, mmu-mir-7212, mmu-mir-7219, mmu-mir-7227, mmu-mir-7235, mmu-mir-7237, mmu-mir-7240, mmu-mir-744, mmu-mir-7578, mmu-mir-760, mmu-mir-761, mmu-mir-762, mmu-mir-7647, mmu-mir-7648, mmu-mir-7650, mmu-mir-7653, mmu-mir-7655, mmu-mir-7658,
mmu-mir-7661, mmu-mir-7663, mmu-mir-7664, mmu-mir-7665, mmu-mir-7666, mmu-mir-7667, mmu-mir-7669, mmu-mir-7670, mmu-mir-7671, mmu-mir-7672, mmu-mir-7675, mmu-mir-7677, mmu-mir-7682, mmu-mir-7687, mmu-mir-7a-1, mmu-mir-8092, mmu-mir-8093, mmu-mir-8094, mmu-mir-8096, mmu-mir-8097, mmu-mir-8098, mmu-mir-8100, mmu-mir-8102, mmu-mir-8104, mmu-mir-8106,
mmu-mir-8107, mmu-mir-8111, mmu-mir-8112, mmu-mir-8116, mmu-mir-8118, mmu-mir-8119, mmu-mir-872, mmu-mir-877, mmu-mir-9-3, mmu-mir-92a-1, mmu-mir-92a-2, mmu-mir-92b, mmu-mir-93, mmu-mir-935, mmu-mir-98
